# GOBP_REGULATION_OF_INFLAMMATORY_RESPONSE_TO_ANTIGENIC_STIMULUS

Organism: Mus musculus
Source: MSigDB 2026.2.Mm, GO biological process

regulation of inflammatory response to antigenic stimulus

Members (43):
- Adcyap1 (adenylate cyclase activating polypeptide 1)
- Btk (Bruton agammaglobulinemia tyrosine kinase)
- C3 (complement component 3)
- Ccr7 (C-C motif chemokine receptor 7)
- Cd24a (CD24a antigen)
- Cd28 (CD28 antigen)
- Cd81 (CD81 antigen)
- Cnr1 (cannabinoid receptor 1)
- Fcer1a (Fc receptor, IgE, high affinity I, alpha polypeptide)
- Fcer1g (Fc receptor, IgE, high affinity I, gamma polypeptide)
- Fcgr1 (Fc receptor, IgG, high affinity I)
- Fcgr2b (Fc receptor, IgG, low affinity IIb)
- Fcgr3 (Fc receptor, IgG, low affinity III)
- Fut7 (fucosyltransferase 7)
- Gpr17 (G protein-coupled receptor 17)
- Gpx1 (glutathione peroxidase 1)
- Gpx2 (glutathione peroxidase 2)
- Ighe (Immunoglobulin heavy constant epsilon)
- Ighg1 (immunoglobulin heavy constant gamma 1 (G1m marker))
- Ighg2b (immunoglobulin heavy constant gamma 2B)
- Ighg2c (immunoglobulin heavy constant gamma 2C)
- Ighg3 (Immunoglobulin heavy constant gamma 3)
- Il10 (interleukin 10)
- Il12b (interleukin 12b)
- Il20rb (interleukin 20 receptor beta)
- Kars1 (lysyl-tRNA synthetase 1)
- Lta (lymphotoxin A)
- Mkrn2 (makorin, ring finger protein, 2)
- Nlrp6 (NLR family, pyrin domain containing 6)
- Nod2 (nucleotide-binding oligomerization domain containing 2)
- Npy (neuropeptide Y)
- Npy1r (neuropeptide Y receptor Y1)
- Npy5r (neuropeptide Y receptor Y5)
- Park7 (Parkinson disease (autosomal recessive, early onset) 7)
- Pla2g2d (phospholipase A2, group IID)
- Pomc (pro-opiomelanocortin-alpha)
- Psma1 (proteasome subunit alpha 1)
- Psmb4 (proteasome (prosome, macropain) subunit, beta type 4)
- Selenos (selenoprotein S)
- Spn (sialophorin)
- Tnf (tumor necrosis factor)
- Trem2 (triggering receptor expressed on myeloid cells 2)
- Zp3 (zona pellucida glycoprotein 3)

Exact source: GO:0002861
